Organism: Rattus norvegicus
Source: Gene Ontology annotations
Aspect: cellular component
Evidence codes: IEA electronic annotation; ISO sequence orthology; ISS sequence or structural similarity

Genes annotated directly (2):
- Rho (rhodopsin): located in, ISS; ISO
- Sptbn5 (spectrin, beta, non-erythrocytic 5): located in, IEA; ISO

Further genes annotated to more specific terms (8):
- Pde6b (phosphodiesterase 6B)
- Rgs9 (regulator of G-protein signaling 9)
- Pde6a (phosphodiesterase 6A)
- Pde6c (phosphodiesterase 6C)
- Gucy2e (guanylate cyclase 2E)
- Gucy2f (guanylate cyclase 2F)
- Gnat2 (G protein subunit alpha transducin 2)
- Pde6h (phosphodiesterase 6H)

GO term: photoreceptor disc membrane
Stack of disc membranes located inside a photoreceptor outer segment, and containing densely packed molecules of photoreceptor proteins that traverse the lipid bilayer. Disc membranes arise as evaginations of the ciliary membrane during the development of the outer segment and may or may not remain contiguous with the ciliary membrane.
Identifier: GO:0097381
Parent terms: is a organelle membrane; part of photoreceptor outer segment
Child terms with annotated genes: cone photoreceptor disc membrane (3); rod photoreceptor disc membrane (6)
